# neurodevelopmental disorder with speech or visual impairment and brain hypomyelination

Organism: Homo sapiens
Source: GenCC gene-disease validity submissions

Genes (1):
- CCT3 (chaperonin containing TCP1 subunit 3): moderate (autosomal dominant, G2P) PMID:39480921

Identifier: MONDO:0976125
